Organism: Macaca mulatta
Source: Gene Ontology annotations
Aspect: molecular function
Evidence codes: IBA biological aspect of ancestor; IEA electronic annotation

Genes annotated directly (1):
- DCTPP1: enables, IBA; IEA

GO term: dCTP diphosphatase activity
Catalysis of the reaction: dCTP + H2O = dCMP + H+ + diphosphate.
Identifier: GO:0047840
Synonyms: dCTP pyrophosphatase activity
Parent terms: is a nucleoside triphosphate diphosphatase activity
